# gap junction hemi-channel activity

Organism: Caenorhabditis elegans
Source: Gene Ontology annotations
Aspect: molecular function
Evidence codes: IDA direct assay; ISS sequence or structural similarity

A wide pore channel activity that enables the transport of a solute across a membrane via a gap junction hemi-channel. Two gap junction hemi-channels coupled together form a complete gap junction.

Genes annotated directly (1):
- inx-19 (Innexin-19): enables, IDA PMID:17512411

Genes annotated directly: enables, ISS (15):
unc-7, inx-11, unc-9, inx-12, inx-17, inx-8, inx-10, inx-7, inx-5, eat-5, inx-2, inx-14, inx-6, inx-3, inx-16

Identifier: GO:0055077
Synonyms: connexon channel activity
Parent terms: is a wide pore channel activity; part of gap junction channel activity
